Organism: Mus musculus
Source: miEAA, NPInter mature

microRNAs (8):
- mmu-miR-16-1-3p
- mmu-miR-18a-3p
- mmu-miR-343
- mmu-miR-431-3p
- mmu-miR-598-3p
- mmu-miR-741-3p
- mmu-miR-764-3p
- mmu-miR-767

microRNA set: Ero1l
